Organism: Homo sapiens
Source: ChEA3 tissue library, adipose
Content: genes co-expressed with the factor in samples of this tissue

Co-expressed genes (300):
CRTC3, NR3C2, PLEKHM1P1, CLK3, TMC2, UNK, MTHFR, RALGPS1, LARP4B, UIMC1, DNHD1, STAG3, CNTRL, CHD7, BAZ2A, SOS2, WASH5P, MED23, NBPF12, UVSSA, GCNT2, RMND5B, TEP1, RAD51D, AC004980.7,
RBMS2, CSPG4P12, STAG3L5P, SLC35D4, NR2C2, MUTYH, NFX1, USHBP1, MAP3K3, ZNF646, TMEM63A, TLR4, HOXA3, SECISBP2, ZNF324, C2orf68, ZNF551, SZT2, UBAP1L, ANKRD44, DCHS1, SIK2, MROH8, CALM2P2, RBSN,
PHLDB1, MED12, ZBTB37, DYSF, NLRP12, WFDC11, PHAF1, TTC13, AKNA, RALGAPA2, MCM3AP, TNS1, CTSV, CTD-3092A11.1, HECTD4, MRRF, WDR27, ZNF234, LMTK2, ZNF585A, SOX13, TCAP, RP11-608O8.2, KRT8P15, ZNF432,
SHLD2P2, ATF7IP, EPHA1, ITPKB, CTC-329H14.1, DDHD1, RP11-226E21.4, AP000347.2, UBN1, TMC1, RP5-837J1.1, GLRX3P2, STARD9, ENPP7P9, TOX4P1, RP11-288G3.3, AC012512.1, ABHD17AP4, ENOSF1, ARHGEF7, ACTR5, ZNF507, NEU3, TNRC6A, RP11-134E15.2,
RBBP4P1, HERC1, ZNF202, EP400P1, PARP11, NXF3, CEP68, KIAA1217, SPDYE6, RP11-490H24.5, NOD1, PCF11, SETDB1, CATSPERH, UBE2HP1, ZFYVE26, ACACB, RSU1P1, PTPRS, RP11-889L3.1, ZNF438, SUPT16HP1, TLN2, TLN1, NUMA1,
F11R, SP1, POGZ, VWF, SNRNP200, GSE1, VPS13D, RAG1, SMARCC2, ZZEF1, SLC9A8, LRIG2, PIGG, AHNAK, SPTBN1, SFSWAP, PRRC2B, BCS1L, KDM3B, PHYKPL, PTPRM, RP11-468E2.2, UBR4, JMJD7-PLA2G4B, DISC1,
SPATA31C1, OTOGL, DGLUCY, RANBP10, MOV10L1, COQ7, PCDH19, SYNE3, SEMA6A, DNAJB5P1, AOC4P, NFRKB, ARHGAP31, AMIGO1, ATP9A, SP6, PPP1R12B, ESYT3, HTT, FAM86B3P, BLTP2, B4GALNT2, UBR5, WASH6P, RP11-411B6.6,
SATB1, ZNF788P, TSSK6, CARINH, ITGB4, ZNF653, TRRAP, TRAPPC8, ZNF8, NPIPB4, KALRN, CFLAR, MICAL3, CICP14, ATXN1L, POLM, BLTP1, IKBKB, RGS6, MAU2, PDE8A, ASXL1, CGAS, SIRPB2, ZNF592,
GABRE, SYT2, RNF213, RP11-212P7.1, EXOC3, KIF13A, UBE2Q2P16, SPIDR, PCDH12, CCDC88C, SUDS3, RAPGEF3, MCC, NBEAL2, PLEKHA7, PLXNA4, AFDN, FER, USP34, LAMA3, GATA2, RAC1P2, DENND11, PDZK1IP1, KIF1B,
ZNF721, INPP4A, KMT2C, R3HCC1L, EEF2K, NRDE2, IL16, ZBTB40, USP15, PM20D2, POLE, AP3S2, SCART1, TRPV1, MDM4, PNPLA7, CST7, DCAF5, HES4, CEP295, EEPD1, SNX33, NOTCH2, CH17-472G23.4, NOTCH4,
CRY2, PALM2AKAP2, ZNF236, CAMSAP1, EPAS1, TLE3, KCTD6, ZNF783, PZP, MPRIP, GRK4, IP6K1, SPTAN1, KANSL1L, ZNF14, NPIPA7, NLRP1, DDI2, MYCBP2, INSR, SANBR, DOCK1, PTPRF, REXO1, TANC1,
DTX1, TENT4A, FAM199X, TBC1D24, ADGB, BSN, EFCAB13, MLLT6, GAB3, TIGD1, NPR1, ZNF621, PHLPP2, HPS4, RIF1, NEDD4L, TAF8, EGFR, ATG2B, LUC7L, MANSC1, ZNF521, KDM4C, RBMS3, SYNE2

Transcription factor: ZXDC (ZXD family zinc finger C)
